PMC5364060-NIHMS808256-supplement-supp table1.xlsx-ST1a-LS Pathways Down - Genes-Androgen Response
Homo sapiens, Enrichr library Rummagene signatures

Study: PMC5364060
Set type: gene sets mined from supplementary tables of open-access papers
Resource: https://rummagene.com/

Labelled down (35):
- BMPR1B (bone morphogenetic protein receptor type 1B)
- KRT19 (keratin 19)
- ABCC4 (ATP binding cassette subfamily C member 4 (PEL blood group))
- PIAS1 (protein inhibitor of activated STAT 1)
- ELOVL5 (ELOVL fatty acid elongase 5)
- NGLY1 (N-glycanase 1)
- FKBP5 (FKBP prolyl isomerase 5)
- PGM3 (phosphoglucomutase 3)
- PDLIM5 (PDZ and LIM domain 5)
- ADAMTS1 (ADAM metallopeptidase with thrombospondin type 1 motif 1)
- GNAI3 (G protein subunit alpha i3)
- ARID5B (AT-rich interaction domain 5B)
- LMAN1 (lectin, mannose binding 1)
- ELL2 (elongation factor for RNA polymerase II 2)
- CCND1 (cyclin D1)
- UAP1 (UDP-N-acetylglucosamine pyrophosphorylase 1)
- SLC26A2 (solute carrier family 26 member 2)
- VAPA (VAMP associated protein A)
- GUCY1A1 (guanylate cyclase 1 soluble subunit alpha 1)
- UBE2J1 (ubiquitin conjugating enzyme E2 J1)
- RAB4A (RAB4A, member RAS oncogene family)
- NKX3-1 (NK3 homeobox 1)
- HMGCS1 (3-hydroxy-3-methylglutaryl-CoA synthase 1)
- HOMER2 (homer scaffold protein 2)
- RPS6KA3 (ribosomal protein S6 kinase A3)
- XRCC5 (X-ray repair cross complementing 5)
- XRCC6 (X-ray repair cross complementing 6)
- MAP7 (microtubule associated protein 7)
- HMGCR (3-hydroxy-3-methylglutaryl-CoA reductase)
- STK39 (serine/threonine kinase 39)
- TMPRSS2 (transmembrane serine protease 2)
- ABHD2 (abhydrolase domain containing 2, acylglycerol lipase)
- NCOA4 (nuclear receptor coactivator 4)
- APPBP2 (amyloid beta precursor protein binding protein 2)
- HERC3 (HECT and RLD domain containing E3 ubiquitin protein ligase 3)
